# KLF6 (KLF transcription factor 6)

Organism: Homo sapiens
Source: ChEA3, ReMap ChIP-seq library
Content: genes near the strongest ChIP-seq peaks of the factor, merged over experiments

Putative targets (1452):
MIR31HG, ACTN4, ASPH, MIR4470, EZR-AS1, NKILA, EZR, TGM2, EPHA2, PMEPA1, ITGB1-DT, SMAD3, CCDC85B, FOSL1, LIF-AS1, LIF, FIBP, CUEDC1, RNU6-450P, ABALON, ZBED11, FBXL5, MIR21, PYGB, TFAP2A-AS1,
LINC01011, NQO2, TM4SF1-AS1, MANCR, TM4SF1, TFAP2A, ARHGEF19-AS1, LINC00592, LINC02874, MIR4316, RHOF, TMBIM1, MYOF, LINC01089, SERPINB6, BCL2L1, MIR5684, SETD1B, LINC00677, TNFAIP2, PLAU, ETS2, HNRNPF, PRR34, MIRLET7BHG,
MIR29B1, PRR34-AS1, JUNB, RBCK1, SDC4, TECR, H4C11, MIR29A, EXOC3L4, H4C12, CTSW, MIR6827, ACSL5, MIR5689HG, KRT80, LINC00518, INF2, SLC2A1-DT, ARSJ, SLC2A1, MYH9, H2BC14, H2AC14, HSPG2, MIR6513,
NR2F2-AS1, MIR3619, H2BC15, TMEM51-AS2, KRT7, MIR1469, NR2F2, MIR4645, LINC01970, H2AC15, ERRFI1, H3C8, H2BC10, H4C8, H3C7, EHD1, H3C10, RARA-AS1, H2BC9, CDC42EP1, H4C7, PLEKHG3, H4C6, NHERF2, JAG1,
TRNP1, LINC00899, CSNK1D, SYS1, MIR4530, PROSER2, CASC19, KLF6, MIR5689, MIR639, DNAJB1, H2AC13, ZFP36, SNORD3J, AMOTL2, H2BC13, SMAD7, PLEKHG2, TSPAN14, H1-3, AHNAK, SYS1-DBNDD2, NEAT1, MAPK11, EFHD2,
RN7SL219P, TENT5B, MIR192, CARINH, MIR194-2, MIR6747, FXYD4, PNPLA2, RARA, EEF1G, NPW, ZNF598, SERPINB1, CRACR2B, ATXN1, C10orf55, VEZF1, CDC42BPG, EFEMP2, RHOV, OSM, LBHD2, PPP1R14B, TINAGL1, MIR194-2HG,
RNU6-384P, PEDS1-UBE2V1, RARG, PEDS1, ITPR3, WWC1, TMEM105, LRP5, CRIP1, IRF1, TNS4, PER1, DUSP1, SNORA52, PLCB3, SNORD83B, MIR6076, ADSS1, H3C6, SH3BP2, LINC02323, SPRY1, CD151, NDUFS8, C11orf68,
ITPRID2, FAAP20, MIR4309, TSC2, VAMP2, PIDD1, DRAP1, CIRBP, RPLP2, ID1, FKBP2, CRIP2, NTHL1, VPS37B, PNKD, JOSD1, LASP1, ELF3-AS1, PRDX2, AAMP, CARD10, MYRF, SNORD83A, NTRAS, MIR7113,
IL40, LINP1, LGALS3BP, IRF2BP2, ANXA3, H2AC8, TEDC1, SLC16A5, DNMBP-AS1, H2BC8, TMEM107, HM13-AS1, PXN, MIR4691, MIR4710, ATG9B, MIR3193, SNORD118, FGFRL1, TMC6, SOCS3, TUT1, SH3RF1, MALAT1, BORCS6,
H2AC16, ZNF213-AS1, MLPH, MAPK12, RNA5SP429, PLXNB2, PLEC, CTDNEP1, H1-5, PADI1, LTBP3, GTPBP1, ELP5, PIM3, IRF2BPL, TMC8, HMGA1, LINC00184, PELATON, SPSB1, ELF3, LINC02288, ABCB8, GABARAP, SLCO4A1,
ITGB2-AS1, EPB41L1, CIRBP-AS1, MIR612, SSPN, SH3TC1, MIR661, SEMA3B-AS1, MIR6821, SEMA3B, CLIP2, VEGFB, CANT1, GIPC1, SLC49A3, ARMC7, CFLAR, GPR137, PDZD8, PHF23, CLDN7, SPINT1-AS1, TRIB3, LINC02332, CLDN9,
RNF223, ZNRD2-DT, ZNRD2, MIR1293, PLAAT4, MIR6750, RNU6-1093P, MIR6829, CYB561, SPINT1, LINC01270, MIR6835, ZNF213, BHLHE41, MIRLET7A3, TCIRG1, CD7, NOXO1, GFER, H3C11, DSCAML1, PTP4A2, FAM89B, LMNA, SKI,
SNORD43, TGFBI, STK11, CDH1, BCL3, H4C5, TSKU, SYNGR3, HOXB6, HOXB3, HPCAL1, CXXC5-AS1, MIR7155, PPM1N, SBNO2, LINC02004, MIR4763, MEX3A, H4C13, TRHDE-AS1, MIRLET7B, ERCC1, GREP1, CCDC88B, RN7SL174P,
RTN2, ATP5ME, LINC00479, MIR8085, MIDN, MIR4450, DVL2, LINC00112, CTRC, PDGFC, PARD6B, PLAAT2, MIR222HG, SLC25A22, CXXC5, RN7SKP249, GPAT3, PELO, ITGA1, MYL5, STN1, TSPAN15, SHC1, CKS1B, PLLP,
KRT7-AS, DNAJC4, MIR4258, KYAT1, LINC01554, FAT1, PANO1, ATP1B1, CBX4, ARHGAP26-AS1, RPL3, ARL4D, LRRC8A, PHLDA3, H2AC7, H2BC7, H3C4, RNU6-838P, TMEM51, FXYD2, TMEM51-AS1, DSTN, RNASEH2A, CSNK1E, FOXL1,
MIR6870, PAQR7, FLAD1, MIR4296, BFSP1, PTGER4, AGRN, ACBD4, KLF5, MTA2, PLCD3, NR1D1, AKT1, MIR6883, ASIC3, DDIT4-AS1, ISG15, SLC25A37, RNU6-1137P, RN7SL391P, HOXB8, EHBP1L1, KLK8, ZBTB42, NOP10,
NUTM1, TNIP1, PTPN14, SREBF1, TNFRSF1A, EDN1, PUSL1, ACAP3, LENEP, MIR23A, CDK5, RNF43, HES4, HS1BP3-IT1, SLC4A2, MIR6787, MIR6740, MIR27A, NUAK2, MET, MIR24-2, MIR4492, LTBR, DDIT4, TBL3,
GNA13, MIR6872, PCED1B, ITGB4, MIR6749, AMIGO2, DEPP1, PYGO2, RNA5SP155, MOK, VASP, MIR6727, ITGB2, H4C4, TRIM41, C15orf62, MIR4638, DRC10, VSIG2, UPK2, TPCN1, ACTB, KRT86, CSTB, ZBTB7B,
FASTK, CPTP, TAS1R3, INTS11, RN7SKP69, PRSS22, BCL9L, DSG2, RHPN2, GLRX, PCDH7, TACC3, RNU6-470P, TMEM129, FOSB, TRIM7, FAM174C, C1orf116, FOXC2-AS1, TNFRSF12A, TNFRSF6B, LINC00111, MRGBP, LINC00705, MCL1,
CAPN2, SLCO4A1-AS1, CACNB1, LINC01730, NTSR1, FOXC2, PPDPF, RPL19, RN7SL636P, TRPT1, WDR1, ZFP36L2, H2BC12, DPM2, MIR6808, GCHFR, H2AC12, NUDT22, FSCN1, TMUB1, MIR3143, RNU7-45P, BAIAP2, MAFF, EIF1,
BAIAP2-DT, CEP55, MATCAP1, ALDH3B1, AFAP1-AS1, SLC12A6, PFKFB2, TOX3, NECTIN4, LGALS2, LINC01126, LINC00686, BEST2, PKMYT1, NFATC4, PLA2G6, SCNN1A, H4C9, RN7SL66P, METRN, LGALS3, CLDN6, LINC01273, BAHCC1, TNRC18,
NRGN, SRSF1, VEGFA, NEK8, ANKRD40, SESTD1, TYMP, APOL1, LINC00910, PTTG1IP, C19orf33, TMEM72-AS1, POLR2L, PRR29-AS1, ARHGEF19, CIC, SNORD4B, SNORD42A, MKNK2, TPX2, ADAMTSL4-AS1, ACTN1, RASSF4, EML3, ROM1,
CCDC24, GPRC5A, TLCD1, HM13, TRAC, SNORD4A, ERF, HOXB5, CBLC, BAG3, TSPAN4, FRMD8, PRR29, HKDC1, PRSS8, ACTN1-DT, BIK, MIR3663, RIPK3, MIR6814, ADCY4, MIR3663HG, RNF151, MED29, H3C12,
C1QTNF1, H2AC17, AREG, CIMAP1B, PDLIM2, MRFAP1L1, SNORD42B, MBP, PAF1, TRMT112, PRDX5, PCDH1, KLK7, PDXK, H2BC17, LBR, TMEM156, UACA, LTBP2, KLK9, ADGRF1, RNU6-993P, SOX13, AGAP3, ANTKMT,
FLNB, OGFR, ST14, METTL27, MGME1, MIR4728, BAD, MIEN1, SNX5, NOL3, H2BC6, RPL23A, TRIM8, RHOBTB3, SLC26A1, S100A10, SCO2, OGFR-AS1, MIR6080, GDPGP1, GRK5-IT1, ARHGAP27P1-BPTFP1-KPNA2P3, ITPRIPL2, CDKN1B, PDGFB,
RNU2-4P, SQSTM1, GPR68, CDCA4, GRK5, KLHDC9, MGAT4B, TM4SF18, CIB1, SNORA78, PTK6, DYRK1A, TRIP10, DAD1, ICAM2, SNHG9, DCBLD2, GPR108, SMIM29, RPS2, MIR4740, EXOC3L1, DBN1, DCST1-AS1, BST1,
ADAP1, NT5C, ZNF511-PRAP1, RAB34, ANKRD13D, COMTD1, ESAM, ANKMY1, H2AC11, ZFYVE28, ZNF511, TCF7L2, CDC42BPB, APOLD1, ID2-AS1, MIR6753, TPM1, TMPRSS4, TUBGCP2, RAP1GAP, CFAP99, SACK1C, SNORA70, VGF, H2BC11,
TPM1-AS, AGAP1-IT1, MIR4653, GPATCH1, PLEKHG6, MIR6791, LINC01977, ITGB7, SLC16A3, MIR3138, ID2, NANOS3, LPCAT4, PGAP3, DHRS9, PIP5KL1, ATP5F1D, FBXL16, BLOC1S4, PTHLH, APOL2, GRB7, PRRT2, TRAJ1, RPL23,
THOC6, DCST1, DCST2, ADAM15, PBXIP1, E2F4, EHD4-AS1, LINC01547, CFL1, MIR2117HG, RNU4-47P, TNNT2, PAGR1, CTNNBIP1, HCFC1R1, ISG20, SLC61A1, MIR2117, SLX9, AP1S1, GPBAR1, COL17A1, DNAJC5, MIR3918, DVL1,
SYNGR2, ZFTRAF1, METTL25B, KIFC2, RN7SL688P, LINC00336, ISG20L2, STAC2, ITGA6, MIR324, TONSL, SLC25A45, HDAC10, SNORA64, MPZL2, ESRRA, LETM2, EIF3K, JADE2, EREG, B3GAT3, AUNIP, SFR1, RNU7-160P, KLHL5,
NT5C2, LINC00656, PADI3, ANKRD9, LINC01629, XXYLT1-AS2, RNU6-406P, SERPINB9P1, ACTG1, CFAP45, SH3PXD2A-AS1, ANXA2, CAMK2G, ARL5C, MIR4259, HEXIM1, MIR6726, SNORD17, SNORD96A, RNA5SP478, SERPINE1, LINC01962, SNORA10, NIBAN2, SLBP,
ZNF205, PPP1R15B, RPS6KA4, MAP4K1, CLCF1, LAD1, ABHD8, DDA1, RNPEPL1, SNORA21, TRAJ2, NRIP1, MAZ, RN7SL749P, IER5, MIR3917, RN7SL36P, SECTM1, ELF4, LSM4, CAPN10-DT, CAPN10, RN7SL541P, TONSL-AS1, PDLIM5,
SNORD95, PFN1, ADAM8, AP5S1, PCGF3, TOMM22, UNC93B1, RNU6ATAC11P, F2RL1, KLC1, RRP1, MAP3K9, AP1S3, RN7SL236P, MIR6893, SQOR, LSMEM2, HAGHL, LINC01348, TUBB2B, PSMG4, CCDC78, SPNS2, HAPSTR1, ENO3,
SLC2A4, BAG5, ZNF839, ESYT1, MVP, COA8, ISL1, ZC3H10, CDC25B, SLC6A9, CENPB, CYSRT1, ITPKA, LINC01983, STMN1, PRKCZ-AS1, DUSP4, GRINA, ITGB1, LINC01843, LINC02280, RN7SL600P, FOXH1, CEND1, C1QTNF1-AS1,
RNF224, CATSPERZ, GRK2, TRAJ3, LINC01714, RMDN3, PPP2R2D, MIR6881, IDUA, ENO1-AS1, TAFAZZIN, DGKQ, TRIM46, KRTCAP2, H2AX, NSD3, SCYL1, B4GALT2, HEXB, DNASE1L1, CIB3, PFKP, ENC1, CASTOR1, KCNK4,
MARVELD1, ZNF436-AS1, ZNF436, VPS28, RNU7-26P, RECQL5, PPP1R16A, ENO1, MIR6728, SAP30BP, AVPI1, ZGPAT, F11R, MIR1229, MIR5188, ANXA1, PHF13, LINC02300, UBE2I, MIR6782, VPS18, JMJD8, RN7SL684P, RPL10, RNF208,
ZC3H12A, TACR2, WDR24, LINC03040, LITATS1, CCDC106, MIR3661, CRABP2, TAGLN2, PPP2CA, KLHL21, SNORA21B, GSK3A, RPL41, RN7SL706P, TMEM63A, SLC34A3, H2BC5, PLK3, CCDC85C, HOXB9, JTB, UBC, RPS16, CALY,
RN7SKP239, WWTR1-IT1, RN7SL704P, ARFRP1, PLP2, ZNF580, GRAMD2B, POLD4, NDUFB10, TRAJ4, ZNF581, ZNF487, HSF4, TRMT61A, RPS10P7, SUPT5H, RAB13, BHLHE40-AS1, ZG16B, KIAA0513, B3GNT7, EFNA4, HIP1R, KAT8, RNU6-919P,
DLG4, ELMO3, NRSN2-AS1, SGMS2, S100P, MIR3936HG, H1-4, ZNF784, PRSS36, RN7SL151P, C10orf67, TFF1, MIR3188, SLC22A5, ADORA2B, KCNN4, MYL6B, KLK6, TSPAN5, MIR3128, RNU4-68P, SH2B3, CDHR2, SMIM35, SIGIRR,
RACK1, HMBS, C2CD2L, DYNLT4, RANGAP1, FSCN2, MIR1208, ABHD4, CCDC120, RIN3, MT2A, MIR222, JUND, PERM1, FGFBP1, BHLHE40, RN7SL2, MARK4, GEMIN7, MZB1, IL6R-AS1, SLC23A1, CSRP1, BCOR, CHST3,
MT1E, MIR6732, STUB1, MOGS, RNU1-134P, ATP6V0B, RNU7-196P, JUP, TACSTD2, TMEM184B, WBP1, SPEF1, CBARP, SUPT4H1, RN7SL473P, SLC39A4, ZNF296, ARRB1, MIR6819, RIPK4, ZMIZ1, TRABD2A, BTBD19, MSL1, FAM131A,
SLC35B2, MIR221, SLC39A1, AEN, ITPA, ZFP36L1, SCD, SNORD66, SSH3, COL9A3, ATXN7L3, RPL3L, PPP1R14A, TUFT1, CREB3L4, SH2D6, RXFP4, CAPG, LRRC20, PACSIN2, RHOD, SACK1C-AS1, IFFO2, NRSN2, ZMYND8,
MLLT3, RNU1-7P, SYT5, NAA20, LINC00189, LINC02410, UBE2H, CARHSP1, B3GNT3, DUSP5, LAMA5, ARHGAP12, LINC01303, EIF6, VESTAR, BACH1, LINC02481, MXRA8, RAB25, C3, HOXA5, MRPL24, UBE2V1, GEMIN7-AS1, PPP1R37,
RNA5SP205, TMSB10, PDLIM7, CST6, CATSPER1, RNU6-1263P, PNMA1, MIR4647, TRAJ5, CHST15, C8orf58, CDA, COPG1, HOXB-AS4, MIR6757, IL6R, KHDC4, SRMS, ARRDC2, ZMIZ1-AS1, HMGN4, MIR328, WNT7B, LINC02324, LINC02255,
INO80B-WBP1, CDK4, RHOB, TFE3, NUMB, INO80B, VDAC2, EMD, LINC01800, MARCHF9, ERBB2, DDRGK1, KCTD3, AURKB, SCAMP2, FNDC11, BCAT1, PROCA1, SPAG7, CTBP2, NFKBIE, MIR4505, RNF19B, LINC02205, MIR4688,
JRK, AGAP1, MT1M, RNU6-304P, LTC4S, MAGIX, P2RY2, HOXA6, RN7SL828P, PRSS33, HES1, SERTAD1, INPP5A, KAZALD1, CDC42EP4, SCNN1D, TTC22, BMF-AS1, TMEM134, GADD45B, NRP1, MYL6, MYEOV, MDK, NOTCH1,
DNAJC22, ZSWIM6, GANAB, CEBPB, NIT1, NOS3, PFDN2, KLHDC7B, TUBB4B, MRPL53, NALT1, GCAT, MIR4674, MIR5787, FAM47E, RPS27, H1-0, MPI, TXNIP, SCARB2, CEBPB-AS1, HOXA4, TNFAIP8, BARX2, ARHGAP30,
DUSP28, MIR6784, IER2, TRAJ6, STX10, DPH2, MUC1, ABCA7, PPP1R14D, PI16, TNK2-AS1, P3H4, FOXC1, ACADVL, LINC01948, ITGA3, RAB40B, B3GALT5-AS1, RNU6-1098P, RN7SKP292, FKBP10, HOXA-AS3, MIR6864, MNT, LAMC1,
SLC25A11, MIR554, LINC02870, DUSP6, RNU6-456P, NIPAL3, ARHGEF16, AFAP1, PAQR4, TRAF4, FFAR4, GJD3, MIR202HG, ZSCAN10, GATAD2A, TNIP2, EEIG1, MIR6865, LOXL1-AS1, ZNF865, DPAGT1, ENSA, MIR6738, RNU6-247P, MIR202,
GJB4, MIR1204, PRICKLE3, LDLR, RNF167, TRADD, MIR6737, SORL1, RHBDL1, MED15, IGFBP4, NR2F1-AS1, LINC02901, ANXA11, KLHL22, TSEN54, ZC3H7B, DNMBP, MUS81, NBEAL2, HOXB4, MIR3137, SNORA3C, RNA5SP308, RNF44,
CCN1, IGF2BP3, MIR6510, HOXA3, RNU6-1161P, MAST4-AS1, CASKIN2, MIR10A, KLK10, HK2, GABRP, XPNPEP1, KRT15, NEK6, ADAM9, HES2, TNS2, UBTF, FBXL8, TM2D2, SLC7A7, MRPL52, GRHL3, C1QL4, MIR6090,
RPS3, ESPN, FLNA, PROB1, RNU6-1248P, MIR4648, ADAM19, KLF3-AS1, ARID3B, MT1A, MRPS23, RNY4P34, HSP90AB1, DNAAF2, NR2F1, DCAF16, STPG1, ARFGAP3, NCAPG, SNORD15A, HES7, HNRNPR, KLF3, THAP3, RNU6-927P,
DBP, HTR1D, HIF1A, HIF1A-AS1, LINC00973, PDGFA, KRT13, CGN, ELOB, MGAT2, SHB, RPL36AL, NTN4, RN7SL445P, SLC45A3, IL18, RPS21, LLGL2, UBALD2, PVT1, MIR92B, LINC01589, RNU6-15P, CKB, CIMAP2,
BAIAP3, TRAJ7, SOX2, SACK1A, LINC01786, KIAA1671, RERE, INTS5, IKBKB, FGD2, ADGRA3, BATF2, PRMT2IP, GNAI2, YIF1B, JUN, MEIS1-AS2, NCMAP, RNU6-176P, DNAAF3, CBX8, MIR147B, ANO1, HSD17B1, BEST4,
RN7SL546P, MIR3936, MIR6730, TUBGCP6, SUSD1, LCN2, CPSF1, ARL2BP, GPR132, SMAD6, LAMC2, ABLIM2, RNA5SP445, MTHFSD, TM4SF4, DDAH1, MIR4708, YBX2, SNORD15B, UBE2J2, KCNK18, CTDSP1, RNU6-928P, SLC37A2, PLEKHH3,
MTCH1, CCDC12, SLC35A2, ANO8, KRT19, PRSS21, DIDO1, RNU6-390P, PTGES2-DT, GTPBP3, PTGES2, RNU6-299P, GID8, F2R, EEF1A2, JUN-DT, FXYD3, PAK4, MEN1, BMAL2, MIR4280, FIZ1, IRF6, CYP27B1, STRA6,
LUC7L3, ABCB11, GJB5, S100A5, PORCN, MIR26B, LAMA5-AS1, FAM32A, PPP1R3E, BCL2L2-PABPN1, ITPRIP, TRDMT1, NTMT1, MMP14, CYTH4, RPPH1-3P, PRDX3, CDC6, ARL2, TIMM17B, IRS1, FN3KRP, LINC00482, LINC01819, ARL2-SNX15,
ATG2A, GJB3, LOXL1, LINC00511, SFXN3, PIM2, PQBP1, SEPSECS-DT, PEAR1, ARF6, PDZD7, MPZL3, TTLL1, KRT17, ATP9A, SMG9, SEPSECS, CPT1A, ACOT7, LINC01752, MIR33B, MIR4799, COX5A, LINC00857, BTBD2,
CCDC33, PTK2B
